microRNA set: RP11-611O2.5
Species: Homo sapiens
Database: miEAA, NPInter precursor

microRNAs (3):
hsa-mir-24-1 hsa-mir-99a hsa-mir-99b
